Gene list: SOX9 26525672 Chip-Seq HEART Mouse
Species: Mus musculus
Database: Enrichr library ChEA 2022
Study: PMID:26525672
Set type: target genes near binding peaks of a transcription factor in ChIP experiments
Resource: https://maayanlab.cloud/chea3/

Genes (1299):
A1bg, Abca13, Dcc, Abhd6, Ablim1, Abra, Acer2, Aco2, Acox3, Actbl2, Actl6a, Actl7b, Acvr1c, Acvr2a, Adam11, Adamts16, Adamts20, Adamts5, Adamts6, Adcy5, Adcyap1, Add3, Adhfe1, Adk, Adra2a,
Agap1, Agbl4, Agfg1, Agpat1, Agps, Ahctf1, Ahdc1, Ahi1, Ajap1, Ak2, Ak5, Akap6, Akap8l, Akirin1, Akna, Aknad1, Akt3, Alad, Alcam, Aldh1a1, Aldh4a1, Aldh9a1, Aldob, Alg12, Alkbh3,
Angpt1, Angptl4, Ank2, Ank3, Ankhd1, Ankmy2, Ankrd16, Ankrd44, Ankrd54, Anks1b, Anp32e, Anxa1, Anxa6, Anxa8, Ap2m1, Ap3s1, Hap1, Apob, Apobec2, App, Aqr, Arap2, Arap3, Arfgef1, Arhgap18,
Arhgap19, Arhgap21, Arhgap26, Arhgap28, Arhgef11, Arid1a, Arid1b, Arid4a, Arid4b, Arid5b, Arl15, Arl2, Arl4c, Arl6ip6, Arrdc3, Arsb, Arsj, Asap1, Asb13, Asb2, Asb3, Asph, Asxl1, Atad2, Atf2,
Atf7, Atg12, Atg2a, Atl2, Atp11b, Atp1a1, Atp6v0c, Atp6v1a, Atp6v1c1, Atp8a2, Atp8b1, Atrn, Atrnl1, Rad54l, Atxn7l1, Atxn7l2, Axin2, Azin1, Bambi, Banf2, Basp1, Baz2a, Bbox1, Bbs5, Bcl11b,
Bcl6, Bcl9, Bhlhe23, Bicc1, Bin1, Bivm, Blk, Bmf, Bnc2, Boc, Bok, Bop1, Brca1, Bsdc1, Btbd3, Btn1a1, Bub1, Bzw1, Bzw2, C1d, Cab39, Cacna1i, Cacnb1, Cadm2, Cadps,
Calm1, Camta1, Capn8, Cartpt, Cast, Casz1, Cblb, Cbr3, Cbx5, Cby1, Ccdc141, Ccdc163, Ccdc42, Ccdc80, Ccdc85c, Ccl8, Ccnl2, Ccnt1, Ccny, Cct3, Cct5, Cct6b, Cd164, Cd2, Cd320,
Cd44, Cd47, Cdc20, Cdc23, Cdc25c, Cdc40, Cdc42ep1, Cdc42ep2, Cdc45, Cdc73, Cdca2, Cdca5, Cdca7l, Cdca8, Cdh10, Cdh12, Cdh23, Cdhr3, Cdk13, Cdk19, Cdk5rap2, Cdk5rap3, Cdkal1, Cdkl3, Cdkn2b,
Celf2, Celf4, Cenpe, Cenpf, Cenpp, Cerk, Chd6, Chka, Chrm3, Chrnb1, Chst11, Chst3, Cisd1, Cited2, Clasp1, Clcn6, Cldn20, Cldnd1, Clic4, Cma1, Cmpk2, Cndp1, Cnnm3, Cnot6, Cnpy3,
Cntn1, Col11a1, Col1a1, Col20a1, Col23a1, Col4a4, Cops5, Cops8, Copz1, Coq4, Cox7c, Cox8c, Cpeb3, Cpne5, Cps1, Cpsf2, Cradd, Creb1, Creld2, Crim1, Cript, Csmd3, Csnk1e, Cspp1, Csrp2,
Ctdsp1, Cth, Ctnna3, Ctnnd2, Ctso, Cttnbp2nl, Cul2, Cul3, Cwc27, Cxadr, Cxcr4, Cyb5d1, Cyfip2, Daam1, Dab1, Dab2, Dach1, Dapk3, Dazl, Dbi, Dcaf11, Dcaf6, Dcbld1, Dctn4, Ddah1,
Ddc, Ddhd1, Ddit3, Ddr1, Cr2, Dennd1a, Dennd4b, Derl2, Dffa, Dgkb, Dhx35, Diras2, Dlg1, Dlg5, Dlgap1, Dap3, Dlst, Dnajb11, Dnajc1, Dnajc14, Dnajc24, Dnajc27, Dnase2b, Dnmt3b, Dock4,
Dohh, Dok5, Dok6, Dolpp1, Dot1l, Dph1, Dpm1, Dpp10, Dpp9, Dpysl2, Dsc3, Dsel, Dtnb, Dtwd2, Dusp22, Dusp5, Dusp6, Dut, Dydc1, Dydc2, Dym, Dzip1, E2f3, E2f7, Eaf2,
Ebf1, Echdc1, Ect2, Edil3, Edn1, Eef1d, Efcab3, Efhb, Efna4, Efna5, Ehd3, Lbp, Eif3m, Eif5, Elmo2, Eln, Elovl3, Emb, Emx2, Enc1, Eno1, Eno3, Enpp1, Ensa, Entpd6,
Epas1, Epc1, Epgn, Epha6, Epha7, Ephb2, Epm2a, Erc2, Ercc8, Eri3, Erlec1, Erp44, Espl1, Esrrg, Etaa1, Etv5, Ewsr1, Exosc3, Eya4, Fam110b, Fam114a2, Fam135a, Fam135b, Fam174a, Fam50b,
Fam53c, Fam72a, Fancc, Farp1, Farp2, Fat4, Fbn1, Fbn2, Fbxl15, Fbxo30, Fbxo33, Fbxo36, Fbxw4, Fcrl5, Fdft1, Fdxr, Fermt1, Fgf11, Fgf12, Fgf14, Fhdc1, Fhit, Fign, Flad1, Flcn,
Flii, Flrt1, Flrt2, Flywch1, Fmn1, Fnbp1, Fos, Fosl1, Foxg1, Foxn3, Foxp4, Frat1, Frat2, Frmd4a, Frmd6, Fscb, Fsip1, Fstl1, Fstl4, Fzd7, Fzd8, G3bp1, Gabrg1, Gabrg2, Galc,
Galnt10, Galnt13, Gapvd1, Garnl3, Gas7, Gatad1, Gdap1, Gdf5, Gdf9, Gfm2, Gfra1, Gfra2, Gja1, Gja5, Gli3, Glis2, Glul, Gmds, Gnas, Gnb1, Gnpda2, Gopc, Got1, Gpatch2, Gpcpd1,
Gphn, Gpr108, Gpr137c, Gpr156, Gpr161, Gpr84, Gps2, Gramd1c, Grb10, Greb1l, Gria1, Grik2, Grip1, Grm1, Gsdmc, Gulp1, Gxylt1, Gzmk, Haao, Hace1, Hao1, Hapln1, Has2, Hbp1, Hcn1,
Ppox, Hdac1, Hdac2, Hdgfl1, Hemk2, Hes1, Hexim1, Hey2, Hltf, Hmbox1, Hmcn1, Hmga2, Hmmr, Hnrnpa1, Hnrnpa3, Hnrnpc, Hnrnpu, Hnrnpul2, Hs1bp3, Hs3st3a1, Hs6st1, Hsd11b1, Hsd17b12, Hsd17b7, Hsp90b1,
Hspa13, Hspa14, Hspa1a, Hspa1l, Hspb3, Hyi, Id1, Id2, Id4, Idi1, Ier3ip1, Ier5l, Iffo2, Ifit3, Ift140, Ift27, Igfbp5, Igsf3, Ikzf2, Il17rd, Il23a, Il31ra, Il6st, Incenp, Inhba,
Inhbc, Inpp5b, Ints9, Intu, Invs, Iqcb1, Iqgap3, Iqschfp, Isl1, Itga1, Itga4, Itga8, Itgb3, Itih5, Itpk1, Itsn1, Ivns1abp, Jarid2, Jmjd1c, Kank1, Kcnab2, Kcnf1, Kcnh5, Kcnh7, Kcnh8,
Kcnip1, Kcnj16, Kcnj2, Kcnj6, Kcnk13, Kcnt2, Kcnv1, Kctd1, Kctd3, Kctd9, Kdm4a, Kdm4b, Kdm4c, Kdm6b, Khdrbs3, Khsrp, Kidins220, Kif13a, Kif20b, Kif24, Klf10, Klf12, Klf6, Klhl29, Krr1,
Lalba, Lama1, Lama2, Lama4, Laptm4a, Larp4, Ldlrad3, Lef1, Lekr1, Lemd1, Lhx9, Lingo2, Lingo4, Lmna, Lmnb1, Lmo4, Lnx1, Lonrf2, Loxl2, Lpp, Lrba, Lrch1, Lrfn5, Lrig2, Lrig3,
Lrp11, Lrp1b, Lrpprc, Lrrc41, Lrrc4c, Lrrc58, Lrrc8a, Lrriq4, Lsamp, Lsg1, Lta4h, Ly6g6f, Ly86, Lyg1, Lyg2, Lypd6, Lyzl1, Lzic, Macf1, Macrod1, Macrod2, Madd, Maf1, Mafb, Mamdc4,
Maml3, Map2k4, Map3k13, Map3k7, Map4k4, Mapk1, Mapk8ip1, Mapkap1, Marco, Mast4, Mat2b, Mbd6, Mbnl1, Mbnl2, Mbtd1, Mcc, Mcm4, Mdc1, Mdga1, Mecom, Med13l, Med15, Med19, Med24, Med4,
Mef2c, Megf10, Meis1, Mettl8, Mgrn1, Miip, Minpp1, Mis12, Mlst8, Mmachc, Mocs3, Morn1, Mpdz, Mpped2, Mpst, Mrpl18, Mrps27, Mrps5, Mrto4, Msi2, Msra, Msrb2, Msrb3, Msx1, Mtap,
Mtdh, Mtmr4, Mtor, Mtpap, Myh10, Myl12b, Mylip, Mylk4, Myo10, Myo3b, Myocd, Myof, Myom1, Mysm1, Myt1l, Naa50, Nampt, Nanos1, Nav3, Nbas, Nbr1, Ncam2, Ncaph, Ncdn, Nck2,
Nckap5, Ncln, Ncoa1, Ncor2, Ncs1, Ndrg2, Ndrg3, Ndst2, Ndst4, Ndufaf2, Ndufb3, Ndufb4, Neb, Nebl, Nedd1, Nedd4l, Nedd9, Negr1, Nell2, Net1, Neto1, Neu4, Nf1, Nf2, Nfatc4,
Nfe2l1, Nfia, Nfib, Nfic, Nfkbia, Nfyc, Ngdn, Nhlrc3, Nkain2, Nkain3, Nkx2-6, Nlgn1, Nlgn2, Nlk, Nmnat1, Nmral1, Nmt1, Nol6, Nol8, Nop56, Notch2, Nova1, Npepps, Nphp4, Nr1h4,
Nr2f1, Nr4a2, Nr6a1, Nrn1, Nrsn1, Nrxn1, Nsd1, Nsun3, Nt5dc1, Ntn4, Ntrk2, Nubp2, Nubpl, Nudcd2, Nudt12, Nudt2, Nufip1, Nufip2, Numb, Nxnl2, Odf1, Ogfrl1, Olfm1, Olfm4, Olig2,
Oma1, Id3, Ormdl2, Osbp, Osbpl6, Osbpl8, Osr1, Otos, Otp, Oxa1l, Oxgr1, Oxr1, P2rx3, Pacrg, Palmd, Pam, Pappa, Pard3b, Park7, Parp8, Pask, Pax1, Pax7, Pcbd2, Pcdh10,
Pcdh15, Pcdh17, Pcdh18, Pcdh20, Pcdh9, Pcmtd1, Pcnp, Pcsk1, Pcsk5, Pdcd1, Pde4b, Pde4d, Pde7b, Pdk2, Pdlim5, Pdpn, Pdss2, Pdxdc1, Pdzd2, Peli1, Pemt, Per2, Pex14, Pex16, Pfdn4,
Pfn1, Pgbd1, Pigf, Pgrmc2, Phactr1, Phf12, Phf21b, Phf23, Phf5a, Phlda3, Phldb2, Phpt1, Phyhipl, Pi15, Pigm, Pik3r3, Pip4k2b, Pip5k1c, Pitpna, Pitpnc1, Pitx2, Pkdcc, Pkhd1, Pkia, Pknox1,
Pla2r1, Plcb1, Plce1, Plch1, Plcl2, Pld1, Plekhg1, Plekhm2, Plekhm3, Plin2, Plk2, Plxdc2, Plxna2, Pmvk, Pno1, Pole3, Polr2a, Rbp7, Pom121l12, Postn, Pou3f2, Pou4f1, Ppard, Pphln1, Ppil1,
Ppm1b, Ppm1l, Ppp1r12b, Ppp1r7, Ppp2r1a, Ppp2r2a, Ppp2r2b, Ppp2r5b, Ppp2r5c, Ppp2r5e, Ppp3ca, Ppp6c, Pprc1, Ppt2, Prcc, Prelp, Prex1, Prg4, Prkce, Prkci, Prkdc, Prkg1, Prmt5, Prmt6, Prox2,
Prpf40a, Prr11, Prrc1, Prrt1, Cap1, Psd, Psip1, Psma6, Psma7, Psmd1, Psmd5, Psme4, Psrc1, Ptar1, Ptcd2, Ptch1, Ptdss1, Pten, Ptger3, Ptger4, Ptma, Ptp4a2, Ptpn14, Ptprd, Ptprf,
Ptprg, Ptprm, Ptprq, Ptx3, Pum1, Pwwp2a, Pxdn, Pycr1, Qdpr, Qsox2, R3hdm2, Rab11b, Rab11fip2, Rab11fip4, Rab12, Rab27b, Rab28, Rab2b, Rab40c, Rab5a, Rab5b, Rabgap1l, Rabif, Rad51ap2, Raly,
Ranbp6, Ranbp9, Rap2a, Rap2b, Rapgef1, Rarb, Rasgrp1, Rbfox1, Rbm15, Rbm27, Rbm46, Rbms2, Rcl1, Pan2, Recql5, Reep3, Reg4, Rere, Rftn2, Rgl1, Rgmb, Rgs1, Rgs20, Rgs6, Rgs7,
Rgs8, Rgs9, Rhbdd3, Rin3, Riok2, Rit2, Rnase13, Rnasek, Rnf126, Rnf19b, Rnf44, Rnf5, Rnf6, Robo1, Rp1, Rpl10l, Rpl19, Rpl22, Rpl30, Rpl36al, Rpn2, Rps10, Rps6ka5, Rptor, Rrm2,
Rrs1, Rtn4rl1, Runx1t1, Runx3, Rwdd3, Ryr2, Cabp1, S100pbp, Sack1d, Samd12, Samsn1, Sap30bp, Sardh, Sarnp, Sash1, Satb2, Scamp1, Scel, Scube1, Sdcbp, Sdk2, Sec23a, Sec61g, Sel1l, Sel1l2,
Sema4d, Sema6a, Sema6c, Sema6d, Serpine2, Serpini2, Sez6, Sf3b5, Sft2d2, Sgca, Sgcd, Sgk1, Sh3pxd2b, Sharpin, Shb, Shc3, Shmt1, Sigmar1, Sil1, Sipa1l1, Slc12a8, Slc14a2, Slc15a1, Slc16a7, Slc18a2,
Slc1a3, Slc24a2, Slc24a3, Slc24a4, Slc24a5, Slc25a28, Slc27a6, Slc30a8, Slc39a10, Slc39a11, Slc39a3, Slc41a2, Slc45a1, Slc47a1, Slc4a10, Slc6a15, Slc8a1, Slco4c1, Slitrk1, Slitrk3, Smad4, Smarcal1, Smc3, Smc5, Smtnl2,
Smu1, Snap47, Sncaip, Snf8, Snrnp40, Sntb1, Sntg1, Snx15, Snx24, Snx29, Snx7, Socs6, Sod2, Sod3, Sorbs1, Sox11, Sox4, Sp1, Sp110, Spag7, Spata17, Spink13, Spink2, Spink5, Spry2,
Spsb3, Srbd1, Srek1ip1, Srgap1, Srgap2, Srp14, Srsf12, Srsf6, Srxn1, Ss18, Ss18l1, Ssbp2, Ssbp3, Ssrp1, St18, St6galnac6, St7l, Stat4, Stc1, Stip1, Stk4, Stmn2, Strn, Stxbp5, Sulf1,
Sult1c2, Surf4, Synj2, Synpo, Syvn1, Taar6, Taco1, Taf15, Taf4b, Tanc1, Tanc2, Tardbp, Tars2, Tbc1d5, Tbc1d8, Tbca, Tbcc, Tbccd1, Tbl1xr1, Tcerg1, Tcf3, Tcf4, Tcf7l2, Tcof1, Tcp1,
Tcp11l2, Tdrd3, Tdrkh, Tecrl, Tert, Tesk2, Tet1, Tex14, Tfb1m, Tg, Tgm2, Thrb, Thsd7b, Tiam2, Tigd5, Tigit, Timeless, Timp2, Tjp2, Tjp3, Tk1, Tle6, Tm4sf1, Tmcc3, Tmco1,
Tmem114, Tmem117, Tmem151a, Tmem161b, Tmem182, Tmem184b, Tmem204, Tmem26, Tmem67, Tmem97, Tmod1, Tmprss15, Tmtc2, Tmx2, Tnfaip8, Tnfrsf19, Tnrc6b, Tnrc6c, Tns3, Tom1l2, Top2a, Tpo, Tpp2, Tppp2, Tpr,
Traf3ip3, Traf7, Trdmt1, Trim33, Trim55, Trip10, Troap, Trpa1, Trpc4, Trpc7, Trpm3, Trps1, Trub2, Tsc22d1, Tspyl1, Tst, Ttc14, Ttc21b, Ttc39b, Ttc9c, Ttf1, Ttll5, Ttll7, Tusc1, Twist1,
Txnip, Tyrp1, Tyw1, Ube2b, Ube2d1, Ube2f, Ube2i, Ubiad1, Ubl4b, Ubr1, Ubr2, Ubr5, Uchl1, Uchl3, Ung, Uqcr10, Uqcrh, Uqcrq, Ush2a, Usp1, Usp24, Usp49, Ust, Utp18, Utrn,
Vamp4, Vav3, Vcam1, Vcp, Veph1, Vim, Vip, Vti1a, Vwa2, Wasf1, Wasf2, Wdfy1, Wdhd1, Wdr25, Wnk4, Wnt2b, Wrap53, Wsb1, Wscd1, Xpnpep1, Xpr1, Xrcc3, Xrcc4, Yif1a, Ypel4,
Ythdf3, Zbbx, Zbtb20, Zbtb7a, Zbtb7b, Zbtb9, Zcchc17, Zcchc2, Zdhhc14, Zdhhc21, Zdhhc5, Zfand3, Zfpl1, Zfr2, Zfyve21, Zfyve27, Zmat2, Zmat5, Zmiz1, Zmynd8, Znhit3, Sp2, Zswim6, Zwint
